# TG100-115

Organism: Homo sapiens
Source: DSigDB
Evidence: ChEMBL activity

Targets (2):
- MTOR (mechanistic target of rapamycin kinase)
- RPS6KB1 (ribosomal protein S6 kinase B1)
